Disease: muscle tissue disease
Species: Rattus norvegicus
Database: Alliance of Genome Resources disease annotations
Description: A muscular disease located in the muscle tissue.
Identifier: DOID:66
Synonyms: muscle tissue disorder
Parent terms: is a muscular disease
Child terms with annotated genes: distal arthrogryposis (22); 3-methylcrotonyl-CoA carboxylase deficiency (2); sinoatrial node disease (9); myostatin-related muscle hypertrophy (1); myopathy (484); malignant hyperthermia (8); Muscle Tissue Neoplasms (111); atrophic muscular disease (9); gas gangrene (1); toxocariasis (1)
Further genes annotated only to more specific terms: 606
Evidence codes: IEA electronic annotation

Associated genes (1):
- Lmna (lamin A/C): implicated via orthology, IEA based on lmna (Dre)
